BBD
Homo sapiens, Probes & Drugs

Targets (5):
- HTT (huntingtin): biochemical pActivity 5.0
- KMT2A (lysine methyltransferase 2A): biochemical pActivity 5.75
- MEN1 (menin 1): biochemical pActivity 5.0
- RECQL (RecQ like helicase): biochemical pActivity 4.82
- USP2 (ubiquitin specific peptidase 2): biochemical pActivity 5.05
